telomerase catalytic core complex
Gallus gallus, Gene Ontology annotations

The minimal catalytic core of telomerase is a ribonucleoprotein complex composed of a catalytic reverse transcriptase subunit and an RNA subunit that provides the template for telomeric DNA addition.

Identifier: GO:0000333
Parent terms: is a telomerase holoenzyme complex; is a transferase complex, transferring phosphorus-containing groups
Aspect: cellular component
Evidence codes: IBA biological aspect of ancestor; IEA electronic annotation

Genes annotated directly (1):
- TERT (telomerase reverse transcriptase): part of, IBA; IEA
